# endocardial cushion formation (GO:0003272)

Organism: Mus musculus
Source: miEAA, GO Annotations indirect mature

microRNAs (59):
- mmu-let-7b-5p
- mmu-miR-1187
- mmu-miR-1195
- mmu-miR-1198-5p
- mmu-miR-1199-5p
- mmu-miR-122-5p
- mmu-miR-129-5p
- mmu-miR-136-5p
- mmu-miR-137-3p
- mmu-miR-148a-3p
- mmu-miR-148b-3p
- mmu-miR-152-3p
- mmu-miR-153-3p
- mmu-miR-15a-5p
- mmu-miR-17-5p
- mmu-miR-181a-5p
- mmu-miR-1897-5p
- mmu-miR-19b-3p
- mmu-miR-20a-5p
- mmu-miR-223-3p
- mmu-miR-26a-5p
- mmu-miR-27a-3p
- mmu-miR-297a-5p
- mmu-miR-297b-5p
- mmu-miR-297c-5p
- mmu-miR-298-5p
- mmu-miR-301b-3p
- mmu-miR-3065-5p
- mmu-miR-3089-5p
- mmu-miR-30e-5p
- mmu-miR-324-3p
- mmu-miR-329-3p
- mmu-miR-335-3p
- mmu-miR-340-5p
- mmu-miR-362-3p
- mmu-miR-362-5p
- mmu-miR-363-3p
- mmu-miR-378b
- mmu-miR-466a-5p
- mmu-miR-466d-5p
- mmu-miR-466e-5p
- mmu-miR-466f-3p
- mmu-miR-466i-3p
- mmu-miR-466i-5p
- mmu-miR-466k
- mmu-miR-466l-3p
- mmu-miR-466l-5p
- mmu-miR-466p-5p
- mmu-miR-501-5p
- mmu-miR-503-5p
- mmu-miR-511-3p
- mmu-miR-5135
- mmu-miR-541-5p
- mmu-miR-669d-5p
- mmu-miR-686
- mmu-miR-687
- mmu-miR-709
- mmu-miR-9-5p
- mmu-miR-92a-3p
